Organism: Homo sapiens
Source: ChEA3 tissue library, other lower GI
Content: genes co-expressed with the factor in samples of this tissue

Co-expressed genes (300):
PTMS, AHDC1, PRKACA, BOK, SYDE1, ZNF703, NXN, TRIP6, MXD4, LRP3, EBF4, PLD3, NUMBL, OSBPL5, EFEMP2, VEGFB, MARK4, USP11, SSBP4, RAB34, SSBP3, DBN1, AP2A1, PKN1, NCKAP5L,
SCYL1, ARHGAP1, CD99, ADAMTS7, MARVELD1, GNL1, OAF, CNP, NOTCH3, TP53, P3H4, SLC2A4RG, P3H3, GPC1, NT5DC2, PCDHGC3, TAF6, PRCC, TGFB1I1, CD276, TCF7L1, MAGED4B, TNFSF12, B4GALT2, TSPAN9,
RTL8C, KDELR1, ZNF358, SEZ6L2, MEIS3, CMTM3, SH3GL1, FGD1, IGFBP2, PACSIN3, LY6E, ZNF362, SMARCB1, SAMD11, HIC1, CDC42EP1, CDK16, PALM, DLGAP4, ANKRD13B, SGSH, SIX5, ISLR, FZD2, GNAI2,
LMF2, RTF1, SF3A2, LRRC8A, FBLN7, UBXN6, BTBD2, APBB1, CD248, TAB1, GYPC, PRKCSH, MARCKSL1, CDK4, AKT1S1, PDLIM4, FBXO17, SLC25A6, SIGMAR1, BMP1, EFS, C1QTNF5, SORBS3, PTH1R, LHPP,
STMN3, TMEM8B, OLFML3, CRTC1, PACS1, SERPINH1, CCDC106, NDN, KLHDC8B, SCARF2, NOC2L, DHX30, KCTD17, LOXL1, MAGED2, LRPAP1, ADGRL1, SCAF1, NFIC, RPL37, GIT1, CCDC8, FSCN1, PCBP4, POLR3H,
MDK, MFAP2, APOBEC3C, ATP1B2, PDE4A, DDAH2, MRPL4, CYB5R3, P3H1, RTL5, RPS19, F10, SNHG32, THY1, PTOV1, B4GALNT4, MPG, CBX6, ERF, RPS28, COL1A1, MZT2B, BANF1, SMO, VKORC1,
KRABD3, NAT14, B3GNT9, TADA3, IFI27L2, AEBP1, RNF187, APEX1, NCDN, BEX3, HNRNPUL1, HSPB1, EVA1B, PKIG, PLEKHH3, SLC39A13, HCFC1R1, NRBP1, PDLIM7, SHC2, RNH1, BIN1, STX5, PLOD1, PPP1R37,
PLOD3, LIMD2, TMEM119, MAGED1, EMP3, XYLT2, MAPK12, CNN2, TCF3, BCKDK, HGH1, SF3B2, PLPPR2, NELFB, CHST14, IFITM1, PPP1R14A, CD99L2, RARRES2, PRMT1, MRGPRF, NT5C3B, YIF1A, GAMT, CPNE1,
NRSN2, CAMK1, ZNF503, NPRL3, OBSL1, MNT, RBP1, RBM42, WBP1, SLC2A8, SNX21, TCEA2, KLF16, ZNF511, SEPTIN9, SNAPC2, SEC61B, GRINA, IER5L, NRXN2, RFNG, FBLN1, SNRPA, KIF26A, TOP1MT,
ZBTB7A, SF3B4, KLHL22, ARF5, CACNB3, RPS25, RAB11B, CNPY4, ZYX, DRAP1, EHD2, CCS, MBD3, GPS1, ELFN1, OTUD5, PEMT, ERI3, ERGIC3, ECM1, RTL8A, CLIP3, NRM, RACK1, GTPBP6,
EIF3G, IRF2BP1, COX7A1, NAB2, RPL18, SNX17, CDIP1, CYGB, EMD, PPIB, IFITM2, BAP1, DCTN3, BGN, ATP5MC2, RFX1, GHDC, PPP5C, ERCC2, RPL29, XRCC1, SMARCD3, GAA, HMG20B, GPSM1,
NCOR2, UBE2M, ZNF580, DNAJC4, MAP2K7, KMT5C, TMEM161A, SETD1A, IP6K2, TCOF1, B3GALT6, LDOC1, RPL18A, RAB3IL1, RNASEH2C, ENTREP3, CDC42EP2, RPS15A, PELP1, CTDNEP1, PTPN23, NENF, RTN2, SSR2, URM1

Transcription factor: SOX12 (SRY-box transcription factor 12)
